L-glutamate dehydrogenase (NAD+) activity
Saccharomyces cerevisiae S288C, Gene Ontology annotations

Catalysis of the reaction: L-glutamate + NAD+ + H2O = 2-oxoglutarate + NH4+ + NADH + H+.

Identifier: GO:0004352
Parent terms: is a L-glutamate dehydrogenase [NAD(P)+] activity
Aspect: molecular function
Evidence codes: IBA biological aspect of ancestor; IDA direct assay; IEA electronic annotation; IMP mutant phenotype; RCA reviewed computational analysis

Genes annotated directly (1):
- GDH2 (glutamate dehydrogenase (NAD(+))): enables, IMP PMID:1975578; IDA (part of L-glutamate catabolic process; occurs in cytosol) PMID:6343120; IEA; IBA; 1 more
